GO term: rhombomere 3 structural organization
Species: Sus scrofa
Database: Gene Ontology annotations
Description: The process that contributes to creating the structural organization of rhombomere 3. This process pertains to the physical shaping of a rudimentary structure. Rhombomeres are transverse segments of the developing rhombencephalon. Rhombomeres are lineage restricted, express different genes from one another, and adopt different developmental fates. Rhombomeres are numbered in an anterior to posterior order.
Identifier: GO:0021659
Synonyms: rhombomere 3 structural organisation
Parent terms: is a rhombomere structural organization; part of rhombomere 3 morphogenesis
Aspect: biological process
Evidence codes: IEA electronic annotation; ISS sequence or structural similarity

Genes annotated directly (1):
- EGR2 (early growth response 2): involved in, IEA; ISS
